Disease: Abdominal Fibromatosis
Species: Rattus norvegicus
Database: Rat Genome Database disease ontology annotations
Description: A relatively large mass of unusually firm scarlike connective tissue resulting from active participation of fibroblasts, occurring most frequently in the abdominal muscles of women who have borne children. The fibroblasts infiltrate surrounding muscle and fascia. (Stedman, 25th ed)
Identifier: DOID:9006031
Synonyms: Abdominal Fibromatoses
Parent terms: is a fibroma
Evidence codes: ISO sequence orthology

Genes annotated directly (1):
- Apc (APC regulator of WNT signaling pathway): ISO from CTD PMID:10686957
